DEFERASIROX
Homo sapiens, Probes & Drugs

Targets (8):
- KDM4A (lysine demethylase 4A): biochemical pActivity 5.48; cellular pActivity 4.39
- KCND3 (potassium voltage-gated channel subfamily D member 3): cellular pActivity 4.3
- KDM6B (lysine demethylase 6B): biochemical pActivity 5.4
- BLVRB (biliverdin reductase B): biochemical pActivity 5.77
- SCN5A (sodium voltage-gated channel alpha subunit 5): cellular pActivity 4.1
- ABCC4 (ATP binding cassette subfamily C member 4 (PEL blood group)): cellular pActivity 4.44
- ABCB11 (ATP binding cassette subfamily B member 11): cellular pActivity 4.23
- KDM5A (lysine demethylase 5A): biochemical pActivity 5.3
